# diabetic angiopathy

Organism: Mus musculus
Source: Alliance of Genome Resources disease annotations
Evidence codes: IEA electronic annotation

A peripheral vascular disease that is characterized by narrowing of the arteries as a complication arising from chronic diabetes.

Associated genes (34):
- Ace (angiotensin I converting enzyme): implicated via orthology, IEA based on ACE (Hsa)
- Bdkrb1 (bradykinin receptor, beta 1): implicated via orthology, IEA based on Bdkrb1 (Rno)
- Ccl2 (C-C motif chemokine ligand 2): implicated via orthology, IEA based on Ccl2 (Rno)
- Cd28 (CD28 antigen): marker via orthology, IEA based on CD28 (Hsa)
- Cd40lg (CD40 ligand): marker via orthology, IEA based on CD40LG (Hsa)
- Cxcl12 (C-X-C motif chemokine ligand 12): implicated via orthology, IEA based on CXCL12 (Hsa)
- Epo (erythropoietin): implicated via orthology, IEA based on EPO (Hsa)
- F3 (coagulation factor III, tissue factor): marker via orthology, IEA based on F3 (Hsa)
- Fas (Fas cell surface death receptor): marker via orthology, IEA based on FAS (Hsa)
- Fasl (Fas ligand): marker via orthology, IEA based on FASLG (Hsa)
- Fn1 (fibronectin 1): implicated via orthology, IEA based on Fn1 (Rno)
- Gch1 (GTP cyclohydrolase 1): implicated via orthology, IEA based on GCH1 (Hsa)
- Gp1ba (glycoprotein 1b, alpha polypeptide): marker via orthology, IEA based on GP1BA (Hsa)
- Gpx1 (glutathione peroxidase 1): marker via orthology, IEA based on GPX1 (Hsa)
- Gsr (glutathione reductase): marker via orthology, IEA based on GSR (Hsa)
- H2-Eb1 (histocompatibility 2, class II antigen E beta): implicated via orthology, IEA based on HLA-DRB1 (Hsa)
- H2-Eb2 (histocompatibility 2, class II antigen E beta2): implicated via orthology, IEA based on HLA-DRB1 (Hsa)
- Icam1 (intercellular adhesion molecule 1): implicated via orthology, IEA based on Icam1 (Rno)
- Igfbp1 (insulin-like growth factor binding protein 1): implicated via orthology, IEA based on IGFBP1 (Hsa)
- Il1rn (interleukin 1 receptor antagonist): implicated via orthology, IEA based on IL1RN (Hsa)
- Itgam (integrin alpha M): marker via orthology, IEA based on ITGAM (Hsa)
- Mmp14 (matrix metallopeptidase 14 (membrane-inserted)): marker via orthology, IEA based on MMP14 (Hsa)
- Nos2 (nitric oxide synthase 2, inducible): implicated via orthology, IEA based on Nos2 (Rno)
- Nos3 (nitric oxide synthase 3, endothelial cell): marker via orthology, IEA based on Nos3 (Rno)
- Plat (plasminogen activator, tissue): implicated via orthology, IEA based on PLAT (Hsa)
- Pon1 (paraoxonase 1): implicated via orthology, IEA based on PON1 (Hsa)
- Ptk2b (PTK2 protein tyrosine kinase 2 beta): implicated via orthology, IEA based on Ptk2b (Rno)
- Rbp4 (retinol binding protein 4, plasma): marker via orthology, IEA based on RBP4 (Hsa)
- Serpine1 (serine (or cysteine) peptidase inhibitor, clade E, member 1): implicated via orthology, IEA based on SERPINE1 (Hsa)
- Sod1 (superoxide dismutase 1, soluble): marker via orthology, IEA based on SOD1 (Hsa)
- Sod2 (superoxide dismutase 2, mitochondrial): implicated via orthology, IEA based on SOD2 (Hsa)
- Sparc (secreted acidic cysteine rich glycoprotein): marker via orthology, IEA based on Sparc (Rno)
- Tnf (tumor necrosis factor): implicated via orthology, IEA based on TNF (Hsa)
- Vegfa (vascular endothelial growth factor A): implicated via orthology, IEA based on VEGFA (Hsa) | marker via orthology, IEA based on Vegfa (Rno)

Further genes annotated to more specific terms (169):
Ang5, Npr3, Ccn1, Akt1, Il10, Ggt1, Sgf29, Gstt1, Mfn2, Vdr, Casp9, H2-T23, Adipoq, H2-Q4, Hgf, Gapdhrt, Casp3, Aldh3b3, Pgf, H2-M2, Il1b, Igf1r, Edn1, Gh, Apoe,
Mmp2, Ace2, Tlr4, Glo1, Il6, Igf1, Nutf2, Enpp2, Cxcl10, Gstm2, Ins2, Fgf2, Mir320, Robo1, H2-K1, Dll4, Cfh, Agt, Itgb3, Cdkal1, Clu, F13a1, Gapdhrt2, H2-Q1, Akr1b1,
Atg7, Map3k8, Ang3, Keap1, Pdgfb, Ptpn1, Ocln, Nos1, Angpt2, A2m, Elovl4, Pparg, Il18, Hras, Gstm1, Cfb, Ep300, Cyba, Ccl5, Cd59b, Retn, Pten, Il1a, Plk4, Angpt1,
Ang, Nppa, Aqp4, H2-Q2, Apoc3, Vtn, Aldh3b1, H2-M10.2, Il6ra, Becn1, Cd34, H2-M3, Ccn2, Mesp1, H2-M10.4, Uts2, Vps26a, Egfr, H2-D1, Hfe, Aldh3b2, Lta, Flt1, Cd59a, Mysm1,
Mmp9, Ang2, Eln, Ireb2, Cald1, Gstm6, Cfhr4, Wfs1, Adrb3, Gstm3, Gapdh, Adm, H2-Q7, Nr3c1, Ager, Aoc3, Kcnj10, Cldn1, Pdx1, Bdnf, 9530026P05Rik, Serpinf1, Fuca1, Ang6, Calu,
Apoa4, F7, Col6a3, Gc, Pf4, Ccl12, H2-Q10, Ang4, H2-Q6, Srsf6, Acp1, Pik3cg, Crp, Timm44, Kdm1a, Vwf, Itga4, H2-Q8, Sod3, Mthfr, Itga2, Bcor, H2-L, Slit2, Eng,
Glul, Vcam1, Xrcc1, H2-Ab1, Apoh, Mir423, Nfe2l2, Ppargc1a, Hif1a, Pdgfrb, Coro1c, Ngf, H2-M10.1, Cat, Ins1, Apob, Thbs1, Insr, Col5a2

Identifier: DOID:11713
Synonyms: diabetic angiopathies; diabetic microangiopathies; Diabetic Microangiopathy; diabetic peripheral angiopathy; diabetic vascular complication; diabetic vascular complications
Parent terms: is a peripheral vascular disease; is a Diabetes Complications; is a type 2 diabetes mellitus
Child terms with annotated genes: diabetic retinopathy (185)
